# steatocystoma multiplex

Organism: Mus musculus
Source: Alliance of Genome Resources disease annotations
Evidence codes: IEA electronic annotation

A sebaceous gland disease characterized by the presence of multiple benign sebaceous cysts that has material basis in heterozygous mutation in the KRT17 gene on chromosome 17q21.2.

Associated genes (1):
- Krt17 (keratin 17): implicated via orthology, IEA based on KRT17 (Hsa)

Identifier: DOID:0111556
Synonyms: multiple sebaceous cyst; multiple sebaceous cysts
Parent terms: is a pachyonychia congenita; is a sebaceous gland disease
